Organism: Rattus norvegicus
Source: miEAA, GO Annotations indirect mature

microRNAs (1):
rno-miR-133a-3p

microRNA set: cysteine-type peptidase activity (GO:0008234)
